GO term: L-aspartate N-acetyltransferase activity
Species: Canis lupus familiaris
Database: Gene Ontology annotations
Description: Catalysis of the reaction: L-aspartate + acetyl-CoA = N-acetyl-L-aspartate + CoA + H+.
Identifier: GO:0017188
Synonyms: acetyl-CoA:L-aspartate N-acetyltransferase activity; aspartate N-acetyltransferase activity
Parent terms: is a L-amino-acid N-acetyltransferase activity
Aspect: molecular function
Evidence codes: IBA biological aspect of ancestor; IEA electronic annotation

Genes annotated directly (1):
- ASPNAT (aspartate N-acetyltransferase): enables, IEA; IBA
